# cilium movement (GO:0003341)

Organism: Danio rerio
Source: FishEnrichr library GO Biological Process GeneRIF Predicted zscore
Set type: genes predicted for the term from their co-expression with genes already linked to it

Genes (60):
ahi1, aldh1a2, anln, aspm, aurka, casp2, cd2ap, cdc14aa, cdh1, cdk2, cdkl1, cep72, cetn4, cfap53, cftr, cnpy1, creb3l2, cxadr, daw1, ddx4, dmrt1, dnaaf4, drc4, dzip1l, ehd1b,
elavl2, esco2, foxj1a, foxo1a, gsdf, hmgcs1, hmmr, ift38, ift54, ift56, ift88, irag2, jupa, kif11, kif17, klf2a, mustn1a, ncln, nusap1, odad3, pgr, piwil2, plk1, plxnb2a.1, racgap1,
rnf213a, ruvbl2, slc2a10, stk36, sycp1, tmem67, top2a, ttk, ttll3, wee1
